GO term: ubiquitin ligase complex
Species: Rattus norvegicus
Database: Gene Ontology annotations
Description: A protein complex that includes a ubiquitin-protein ligase and enables ubiquitin protein ligase activity. The complex also contains other proteins that may confer substrate specificity on the complex.
Identifier: GO:0000151
Parent terms: is a intracellular protein-containing complex; is a transferase complex
Child terms with annotated genes: nuclear ubiquitin ligase complex (47); cytoplasmic ubiquitin ligase complex (22); cullin-RING ubiquitin ligase complex (240); HULC complex (5); GID complex (5); LUBAC complex (4); BRE1 E3 ubiquitin ligase complex (2); Parkin-FBXW7-Cul1 ubiquitin ligase complex (3)
Aspect: cellular component
Evidence codes: IBA biological aspect of ancestor; IDA direct assay; IEA electronic annotation; ISO sequence orthology; ISS sequence or structural similarity; NAS non-traceable author statement

Genes annotated directly (34):
- Med18 (mediator complex subunit 18): part of, IDA PMID:12149480
- Ubr2 (ubiquitin protein ligase E3 component n-recognin 2): part of, IBA; IEA; ISO
- Med30 (mediator complex subunit 30): part of, IDA PMID:12149480
- Med17 (mediator complex subunit 17): part of, IDA PMID:12149480
- Ypel5 (yippee-like 5): part of, IBA; ISO
- Ube2n (ubiquitin-conjugating enzyme E2N): part of, ISS; ISO
- Ring1 (ring finger protein 1): part of, IEA; IBA
- Med6 (mediator complex subunit 6): part of, IDA PMID:12149480
- Med11 (mediator complex subunit 11): part of, IDA PMID:12584197
- Med27 (mediator complex subunit 27): part of, IDA PMID:12149480
- Med23 (mediator complex subunit 23): part of, IDA PMID:12149480
- Fbxo7 (F-box protein 7): part of, ISS; IEA; ISO
- Rnf2 (ring finger protein 2): part of, IEA; ISS; IBA; ISO
- Ubac1 (UBA domain containing 1): part of, IBA; ISO
- Med21 (mediator complex subunit 21): part of, IDA PMID:12149480
- Med12 (mediator complex subunit 12): part of, IDA PMID:12149480
- Ccnc (cyclin C): part of, IDA PMID:12149480
- Cdk8 (cyclin-dependent kinase 8): part of, IDA PMID:12149480
- Ube3d (ubiquitin protein ligase E3D): part of, IBA; ISO
- Cand1 (cullin-associated and neddylation-dissociated 1): part of, ISS; IEA; ISO
- Med7 (mediator complex subunit 7): part of, IDA PMID:12149480
- Med24 (mediator complex subunit 24): part of, IDA PMID:12149480
- Fbxo32 (F-box protein 32): part of, NAS PMID:24117217
- Prkn (parkin RBR E3 ubiquitin protein ligase): part of, ISS; IBA; IEA; ISO
- Med10 (mediator complex subunit 10): part of, IDA PMID:12149480
- Rnf168 (ring finger protein 168): part of, ISS; IEA; ISO
- Trim63 (tripartite motif containing 63): part of, NAS PMID:24117217
- Asb12 (ankyrin repeat and SOCS box-containing 12): part of, IBA; IEA; ISO
- Rnf8 (ring finger protein 8): part of, ISS; IBA; IEA; ISO
- Med20 (mediator complex subunit 20): part of, IDA PMID:12149480
- Med8 (mediator complex subunit 8): part of, IDA PMID:12149480
- Rnf11l2 (ring finger protein 11-like 2): part of, IBA; IEA
- Med31 (mediator complex subunit 31): part of, IDA PMID:12149480
- Med1 (mediator complex subunit 1): part of, IDA PMID:12149480

Genes annotated directly: part of, IEA (39):
Elob Elobl7 Elobl9 Eloc Elocl1 ENSRNOG00000066836 Klhdc1 Klhdc2 LOC120097475 LOC120099279 LOC134479414 LOC134479420 LOC134479421 LOC134482328 LOC134482331 LOC134482335 LOC134482343 LOC134482344 LOC134482347 LOC134482351 LOC134482354 LOC134482356 LOC134482358 LOC134482362 LOC134482363
LOC134482473 LOC134482479 LOC134482480 LOC134482481 LOC134482484 LOC134482485 LOC134482488 LOC134482489 LOC134482563 Ppil2 Ube4a Ube4b Ubox5 Vhl

Genes annotated directly: part of, IBA (11):
- Abtb1 (ankyrin repeat and BTB domain containing 1)
- Amfr (autocrine motility factor receptor)
- Ankib1 (ankyrin repeat and IBR domain containing 1)
- Arih2 (ariadne RBR E3 ubiquitin protein ligase 2)
- ENSRNOG00000071153
- Fem1a (fem-1 homolog A)
- Fem1b (fem-1 homolog B)
- Fem1c (fem-1 homolog C)
- Rnf19b (ring finger protein 19B)
- Rnf217 (ring finger protein 217)
- Ubr3 (ubiquitin protein ligase E3 component n-recognin 3)

Genes annotated directly: part of, IEA; ISO (18):
- Asb1 (ankyrin repeat and SOCS box-containing 1)
- Asb2 (ankyrin repeat and SOCS box-containing 2)
- Brap (BRCA1 associated protein)
- Fbxl12 (F-box and leucine-rich repeat protein 12)
- Fbxo4 (F-box protein 4)
- Fbxo8 (F-box protein 8)
- Gpr37 (G protein-coupled receptor 37)
- Kcmf1 (potassium channel modulatory factor 1)
- Rnf11 (ring finger protein 11)
- Rnf20 (ring finger protein 20)
- Stub1 (STIP1 homology and U-box containing protein 1)
- Topors (TOP1 binding arginine/serine rich protein, E3 ubiquitin ligase)
- Traf2 (Tnf receptor-associated factor 2)
- Traf7 (TNF receptor associated factor 7)
- Trim27 (tripartite motif-containing 27)
- Ube2c (ubiquitin-conjugating enzyme E2C)
- Ube2j2 (ubiquitin-conjugating enzyme E2, J2)
- Ubr1 (ubiquitin protein ligase E3 component n-recognin 1)

Genes annotated directly: part of, ISO (31):
Armc8, Bmi1, Brcc3, Dcun1d1, Dyrk2, Gid8, Ikbkg, Maea, Megf8, Mgrn1, Mib2, Mkln1, Nedd4, Pex10, Pex12, Pex2, Ranbp10, Ranbp9, Rchy1, Rmnd5a, Rnf123, Rnf40, Smurf2, Tifa, Traf6,
Ube2e1, Ube2v1, Ube2v1l1, Ubr4, Usp7, Wdr26

Further genes annotated to more specific terms (265):
AABR07002848.1, Ambra1, Amn1, Anapc1, Anapc10, Anapc11, Anapc13, Anapc15, Anapc16, Anapc2, Anapc4, Anapc5, Anapc7, Ankrd9, Appbp2, Arih1, Armc5, Asb10, Asb11, Asb14, Asb16, Asb18, Asb4, Asb7, Asb9,
Babam2, Bard1, Bcor, Brca1, Brca2, Btrc, Cacybp, Cbx2, Cbx4, Cbx6, Cbx7, Cbx8, Ccin, Ccnf, Cdc16, Cdc20, Cdc23, Cdc26, Cdc27, Cdkn1b, Cks1l, Cks2l1, Commd1, Cop1, Crbn,
Cul1, Cul2, Cul3, Cul4a, Cul4b, Cul5, Cul7, Cul9, Dcaf1, Dcaf10, Dcaf11, Dcaf12, Dcaf12l1, Dcaf12l2, Dcaf13, Dcaf15, Dcaf17, Dcaf4, Dcaf5, Dcaf6, Dcaf7, Dcaf8, Dcaf8l1, Dda1, Ddb1,
Ddb2, Depdc5, Det1, Dmac2, Dtl, Elobl3, Enc1, ENSRNOG00000066935, Ercc8, Erlec1, Fam8a1, Fbh1, Fbxl15, Fbxl16, Fbxl17, Fbxl19, Fbxl2, Fbxl20, Fbxl21, Fbxl22, Fbxl3, Fbxl4, Fbxl5, Fbxl6, Fbxl7,
Fbxo11, Fbxo15, Fbxo17, Fbxo2, Fbxo22, Fbxo24, Fbxo25, Fbxo27, Fbxo3, Fbxo31, Fbxo39, Fbxo42, Fbxo44, Fbxo45, Fbxo46, Fbxo48, Fbxo6, Fbxo9, Fbxw11, Fbxw4, Fbxw5, Fbxw7, Fbxw8, Fzr1, Gan,
Glmn, Hdac6, Herpud1, Katna1, Kbtbd12, Kbtbd2, Kbtbd3, Kbtbd6, Kbtbd7, Kbtbd8, Kctd10, Kctd13, Kctd17, Kctd2, Kctd5, Kdm2b, Keap1, Klhdc10, Klhdc3, Klhl10, Klhl11, Klhl12, Klhl13, Klhl15, Klhl17,
Klhl2, Klhl20, Klhl21, Klhl22, Klhl23, Klhl24, Klhl25, Klhl28, Klhl29, Klhl3, Klhl30, Klhl36, Klhl38, Klhl4, Klhl40, Klhl41, Klhl42, Klhl6, Klhl7, Klhl8, Klhl9, LOC100909936, LOC103692755, LOC120102505, LOC120103107,
LOC134479390, LOC134479587, LOC134480734, LOC134481896, LOC134481897, Lrr1, Lrrc29, Lrrc41, Lrrc58, Lztr1, Mad2l2, Nccrp1, Neurl2, Npb, Os9, Otulin, Pcgf1, Pcgf2, Pcgf3, Pcgf5, Pcgf6, Pcmtd1, Pdcd6, Pef1, Phc1,
Phc2, Phc3, Plaa, Pnkp, Pramef12, Pramef17, Pramef20, Pramef20l1, Pramef25, Pramef27, Pramef8, Pramef8l2, Pramef8l3, Pramel, Pramel34, Pramel36, Pramel36l1, Pramel38, Pramel38l2, Pramel53, Pramel53l1, Pramel6, Pramel7, Pramex1, Pramex2,
Rab40c, Rad51, Rbck1, Rbx1, Rhobtb2, Rnf31, Rnf7, Samd11, Samd7, Sel1l, Sharpin, Siah1, Skp1, Skp2, Socs2, Socs7, Spop, Spopl, Spsb2, Spsb3, Spsb4, Syvn1, Tmem183a, Tnfaip1, Trim21,
Trpc4ap, Ube2a, Ube2b, Ube2j1, Ube2s, Ube2u, Usp47, Vcp, Wdr77, Wdtc1, Zer1, Zswim5, Zswim8, Zyg11a, Zyg11b
